Organism: Homo sapiens
Source: Harmonizome dataset Sanger Dependency Map Cancer Cell Line Proteomics
Set type: cell line
Association: gene-cell line associations by differential expression of genes across cell lines
Measurement: protein expression by mass spectrometry

Higher abundance (98):
ACSL1, ADSL, ALDH9A1, ANXA5, ARHGDIA, ARHGEF2, ARL2, ASAH1, ASPSCR1, ATOX1, ATP6V1A, ATP6V1C1, CDH26, CDK2, CEP131, CEP85, CNP, COX14, CSRP2, CYP24A1, DARS2, DCAF8, DMTN, DNAH5, DNAJA4,
ECM1, EEA1, EIF4A2, ELOVL1, FAH, FDPS, FN3K, FN3KRP, FTH1, GALK1, GLA, GNPDA1, GPC6, GPN3, GSN, GSTM3, HNRNPA1, IDH3A, IDH3B, IGSF8, IVNS1ABP, KPNB1, L1RE1, LOC105377329, MAPK1,
MT-ATP6, MZT1, NDUFA3, NPEPPS, NPLOC4, NQO1, P4HB, PACSIN2, PEA15, PEPD, PFKM, PPP1R12BP1, PRDX6, PREP, PRKAR1A, PYGB, RAB5B, RCN2, RNA5SP229, ROMO1, S100A1, S100A13, SCAMP3, SFT2D2, SH3PXD2B,
SLC1A4, SLC25A4, SNCA, SNX27, SOAT1, SORD, SPAG9, ST14, STXBP1, SYNM, TACO1, TAS2R13, TBCD, TIPRL, TMEM11, TPM3, TRBV7-1, TTLL12, UCHL5, UPP1, WBP2, WDFY1, XYLB

Lower abundance (98):
- D2HGDH (D-2-hydroxyglutarate dehydrogenase)
- TOR2A (torsin family 2 member A)
- SESTD1 (SEC14 and spectrin domain containing 1)
- KATNB1 (katanin regulatory subunit B1)
- RBM22 (RNA binding motif protein 22)
- ACOT2 (acyl-CoA thioesterase 2)
- SUPV3L1 (Suv3 like RNA helicase)
- RBM7 (RNA binding motif protein 7)
- SFXN4 (sideroflexin 4)
- CWC27 (CWC27 spliceosome associated cyclophilin)
- WDR70 (WD repeat domain 70)
- ORC1 (origin recognition complex subunit 1)
- STRIP2 (striatin interacting protein 2)
- MYCBP2 (MYC binding protein 2)
- LTV1 (LTV1 ribosome biogenesis factor)
- SLBP (stem-loop histone mRNA binding protein)
- TRIM11 (tripartite motif containing 11)
- ARRB2 (arrestin beta 2)
- CCDC90B (coiled-coil domain containing 90B)
- TP53 (tumor protein p53)
- PALM (paralemmin)
- SCAP (SREBF chaperone)
- ANAPC1 (anaphase promoting complex subunit 1)
- PITRM1 (pitrilysin metallopeptidase 1)
- RCSD1 (RCSD domain containing 1)
- YME1L1 (YME1 like 1 ATPase)
- RAD21 (RAD21 cohesin complex component)
- DENND2A (DENN domain containing 2A)
- HOXD3 (homeobox D3)
- NUP54 (nucleoporin 54)
- FBXL20 (F-box and leucine rich repeat protein 20)
- SAP18 (Sin3A associated protein 18)
- GTPBP8 (GTP binding protein 8)
- TRIT1 (tRNA isopentenyltransferase 1)
- RPP25 (ribonuclease P/MRP subunit p25)
- RAP1GAP (RAP1 GTPase activating protein)
- PNN (pinin, desmosome associated protein)
- NUP35 (nucleoporin 35)
- INTS6 (integrator complex subunit 6)
- ZDHHC20 (zDHHC palmitoyltransferase 20)
- MPHOSPH6 (M-phase phosphoprotein 6)
- LBR (lamin B receptor)
- DDAH1 (dimethylarginine dimethylaminohydrolase 1)
- GLT8D1 (glycosyltransferase 8 domain containing 1)
- CXCR4 (C-X-C motif chemokine receptor 4)
- ZFC3H1 (zinc finger C3H1-type containing)
- MAP3K7 (mitogen-activated protein kinase kinase kinase 7)
- MRPS31 (mitochondrial ribosomal protein S31)
- SMC3 (structural maintenance of chromosomes 3)
- RBMX (RNA binding motif protein X-linked)
- SLC12A7 (solute carrier family 12 member 7)
- PPT2 (palmitoyl-protein thioesterase 2)
- WFIKKN2 (WAP, follistatin/kazal, immunoglobulin, kunitz and netrin domain containing 2)
- CDCA5 (cell division cycle associated 5)
- RSRC2 (arginine and serine rich coiled-coil 2)
- NPR3 (natriuretic peptide receptor 3)
- DNAH8 (dynein axonemal heavy chain 8)
- NOA1 (nitric oxide associated 1)
- HNRNPD (heterogeneous nuclear ribonucleoprotein D)
- MAZ (MYC associated zinc finger protein)
- SERINC1 (serine incorporator 1)
- ANKS6 (ankyrin repeat and sterile alpha motif domain containing 6)
- DOK3 (docking protein 3)
- ISY1 (ISY1 spliceosome associated protein)
- MEAF6 (MYST/Esa1 associated factor 6)
- U2SURP (U2 snRNP associated SURP domain containing)
- CNTRL (centriolin)
- KEAP1 (kelch like ECH associated protein 1)
- CAMK1 (calcium/calmodulin dependent protein kinase I)
- DACT3 (dishevelled binding antagonist of beta catenin 3)
- OSBP2 (oxysterol binding protein 2)
- JAK1 (Janus kinase 1)
- SELENBP1 (selenium binding protein 1)
- LYAR (Ly1 antibody reactive)
- CENPQ (centromere protein Q)
- CDK18 (cyclin dependent kinase 18)
- RRM2B (ribonucleotide reductase regulatory TP53 inducible subunit M2B)
- CAMSAP1 (calmodulin regulated spectrin associated protein 1)
- SMC1A (structural maintenance of chromosomes 1A)
- SIGLEC10 (sialic acid binding Ig like lectin 10)
- AURKA (aurora kinase A)
- NOL4L (nucleolar protein 4 like)
- SNRPD3 (small nuclear ribonucleoprotein D3 polypeptide)
- NUP93 (nucleoporin 93)
- FADS2 (fatty acid desaturase 2)
- KHK (ketohexokinase)
- TRUB1 (TruB pseudouridine synthase family member 1)
- STK39 (serine/threonine kinase 39)
- GEMIN8 (gem nuclear organelle associated protein 8)
- ASB7 (ankyrin repeat and SOCS box containing 7)
- FAM117B (family with sequence similarity 117 member B)
- LOXL2 (lysyl oxidase like 2)
- COX6A1 (cytochrome c oxidase subunit 6A1)
- DENND4C (DENN domain containing 4C)
- PRADC1 (protease associated domain containing 1)
- EXOG (exo/endonuclease G)
- MRPL1 (mitochondrial ribosomal protein L1)
- EIF4ENIF1 (eukaryotic translation initiation factor 4E nuclear import factor 1)

Gene list: CP66-MEL
Link: https://cellmodelpassports.sanger.ac.uk/passports/SIDM00190
